# regulation of DNA double-strand break processing

Organism: Homo sapiens
Source: Gene Ontology annotations
Aspect: biological process
Evidence codes: IBA biological aspect of ancestor; IEA electronic annotation; IMP mutant phenotype

Any process that modulates the frequency, rate or extent of DNA double-strand break processing.

Genes annotated directly (1):
- HELB (DNA helicase B): involved in, IMP PMID:26774285; IBA; IEA

Identifier: GO:1903775
Parent terms: is a regulation of DNA metabolic process
Regulates: regulates DNA double-strand break processing
